Disease: Hookworm Infections
Species: Homo sapiens
Database: Rat Genome Database disease ontology annotations
Description: Infection of humans or animals with hookworms other than those caused by the genus Ancylostoma or Necator, for which the specific terms ANCYLOSTOMIASIS and NECATORIASIS are available.
Identifier: DOID:9006535
Synonyms: Bunostomiases; Bunostomiasis; Hookworm Infection
Parent terms: is a Strongylida Infections
Evidence codes: ISO sequence orthology

Genes annotated directly (3):
- IL33 (interleukin 33): ISO PMID:22329990
- IL33R (interleukin 33 receptor): ISO PMID:22329990
- TFF2 (trefoil factor 2): ISO PMID:22329990
